Organism: Drosophila melanogaster
Source: Alliance of Genome Resources disease annotations
Evidence codes: IEA electronic annotation

Associated genes (1):
- Rubicon (rubicon): implicated via orthology, IEA based on RUBCN (Hsa)

Disease: autosomal recessive spinocerebellar ataxia 15
An autosomal recessive cerebellar ataxia that has material basis in homozygous mutation in the RUBCN gene on chromosome 3q29.
Identifier: DOID:0080057
Synonyms: Salih ataxia; SCAR15
Parent terms: is a autosomal recessive cerebellar ataxia
